ribosome-associated ubiquitin-dependent protein catabolic process
Schizosaccharomyces pombe, Gene Ontology annotations

The chemical reactions and pathways resulting in the breakdown of a protein or peptide encoded by an aberrant message and associated with a stalled ribosome. Degradation is initiated by the covalent attachment of a ubiquitin group, or multiple ubiquitin groups, to the ribosome-associated protein.

Identifier: GO:1990116
Synonyms: ribosome-associated ubiquitin-dependent protein breakdown; ribosome-associated ubiquitin-dependent protein catabolism; ribosome-associated ubiquitin-dependent protein degradation
Parent terms: is a proteasome-mediated ubiquitin-dependent protein catabolic process
Child terms with annotated genes: CAT tailing (1)
Aspect: biological process
Evidence codes: IBA biological aspect of ancestor; IEA electronic annotation; IGI genetic interaction; ISO sequence orthology; TAS traceable author statement

Genes annotated directly (10):
- rqc2 (ribosome quality control complex subunit Rqc2): involved in, IBA
- rqc1 (protein Rqc1): involved in, IGI with sdj1 PMID:26152728; IBA
- ufd1 (Hrd1 ubiquitin ligase complex subunit Ufd1): involved in, ISO
- SPOM_SPCC1739.01 (zf-CCCH type zinc finger protein): involved in, TAS PMID:31640799
- cdc48 (AAA family ATPase CDC48): involved in, ISO
- rnf10 (ubiquitin-protein ligase E3): involved in, IBA
- rkr1 (ubiquitin-protein ligase E3): involved in, IGI with sdj1 PMID:26152728; IEA; IBA
- npl4 (ubiquitin ligase complex subunit Npl4): involved in, ISO
- cps3 (zinc finger protein Cps3): involved in, TAS PMID:31640799
- rqt4 (transcription coactivator Rqt4): involved in, IBA
